Organism: Danio rerio
Source: Alliance of Genome Resources disease annotations
Evidence codes: IEA electronic annotation; TAS traceable author statement

Associated genes (35):
- gata6 (GATA binding protein 6): implicated via orthology, IEA based on GATA6 (Hsa)
- gja5a (gap junction protein, alpha 5a): implicated via orthology, IEA based on GJA5 (Hsa), Gja5 (Mmu)
- gja1b (gap junction protein alpha 1b): marker via orthology, IEA based on GJA1 (Hsa)
- ptpn11a (protein tyrosine phosphatase non-receptor type 11a): implicated via orthology, IEA based on PTPN11 (Hsa)
- nrp1a (neuropilin 1a): implicated via orthology, IEA based on NRP1 (Hsa)
- zfpm2a (zinc finger protein, FOG family member 2a): implicated via orthology, IEA based on ZFPM2 (Hsa), Zfpm2 (Mmu)
- cited2 (Cbp/p300 interacting transactivator with ED-rich tail 2): implicated via orthology, IEA based on Cited2 (Mmu)
- bmp10 (bone morphogenetic protein 10): implicated via orthology, IEA based on Bmp10 (Mmu)
- tbx1 (T-box transcription factor 1): implicated via orthology, IEA based on TBX1 (Hsa)
- gja1a (gap junction protein alpha 1a): marker via orthology, IEA based on GJA1 (Hsa)
- gata5 (GATA binding protein 5): implicated via orthology, IEA based on GATA5 (Hsa)
- gata4 (GATA binding protein 4): implicated via orthology, IEA based on GATA4 (Hsa)
- mthfd1a (methylenetetrahydrofolate dehydrogenase (NADP+ dependent) 1a, methenyltetrahydrofolate cyclohydrolase, formyltetrahydrofolate synthetase): implicated via orthology, IEA based on MTHFD1 (Hsa)
- dock1 (dedicator of cytokinesis 1): implicated via orthology, IEA based on Dock1 (Mmu)
- ntf3 (neurotrophin 3): implicated via orthology, IEA based on Ntf3 (Mmu)
- gja5b (gap junction protein, alpha 5b): implicated via orthology, IEA based on GJA5 (Hsa), Gja5 (Mmu)
- flt4 (fms related receptor tyrosine kinase 4): implicated via orthology, IEA based on FLT4 (Hsa)
- jag1a (jagged canonical Notch ligand 1a): implicated via orthology, IEA based on JAG1 (Hsa)
- zfpm2b (zinc finger protein, FOG family member 2b): implicated via orthology, IEA based on ZFPM2 (Hsa), Zfpm2 (Mmu)
- invs (inversin): implicated via orthology, IEA based on Invs (Mmu)
- dnah5 (dynein, axonemal, heavy chain 5): implicated via orthology, IEA based on Dnah5 (Mmu)
- popdc1 (popeye domain cAMP effector 1): implicated, TAS PMID:32843646
- fgf8a (fibroblast growth factor 8a): implicated via orthology, IEA based on Fgf8 (Mmu)
- phc1 (polyhomeotic homolog 1): implicated via orthology, IEA based on Phc1 (Mmu)
- ptpn11b (protein tyrosine phosphatase non-receptor type 11b): implicated via orthology, IEA based on PTPN11 (Hsa)
- nkx2-5 (NK2 homeobox 5): implicated via orthology, IEA based on NKX2-5 (Hsa), Nkx2-5 (Mmu)
- mks1 (MKS transition zone complex subunit 1): implicated via orthology, IEA based on Mks1 (Mmu)
- hira (histone cell cycle regulator a): marker via orthology, IEA based on HIRA (Hsa)
- mthfd1b (methylenetetrahydrofolate dehydrogenase (NADP+ dependent) 1b): implicated via orthology, IEA based on MTHFD1 (Hsa)
- fgf8b (fibroblast growth factor 8b): implicated via orthology, IEA based on Fgf8 (Mmu)
- hey2 (hes related family bHLH transcription factor with YRPW motif 2): implicated via orthology, IEA based on Hey2 (Mmu)
- jag1b (jagged canonical Notch ligand 1b): implicated via orthology, IEA based on JAG1 (Hsa)
- tbx20 (T-box transcription factor 20): marker via orthology, IEA based on TBX20 (Hsa)
- mthfr (methylenetetrahydrofolate reductase (NAD(P)H)): implicated via orthology, IEA based on MTHFR (Hsa)
- nrp1b (neuropilin 1b): implicated via orthology, IEA based on NRP1 (Hsa)

Disease: tetralogy of Fallot
A combination of congenital heart defects consisting of four key features including VENTRICULAR SEPTAL DEFECTS; PULMONARY STENOSIS; RIGHT VENTRICULAR HYPERTROPHY; and a dextro-positioned AORTA. In this condition, blood from both ventricles (oxygen-rich and oxygen-poor) is pumped into the body often causing CYANOSIS.
Identifier: DOID:6419
Synonyms: Fallot's tetralogy; Fallot tetralogy; TOF; Ventricular septal defect with pulmonary stenosis or atresia, dextraposition of aorta, and hypertrophy of right ventricle
Parent terms: is a ventricular septal defect; is a pulmonary valve stenosis; is a Right Ventricular Hypertrophy; is a Overriding Aorta
